VAC14
Homo sapiens, miEAA, NPInter mature

microRNAs (2):
hsa-miR-589-3p hsa-miR-30c-2-3p
